miR-31-5p
Homo sapiens, TargetScan Human 7.2

Method: predicted from conserved seed matches in 3' UTRs; 8mer sites are usually the strongest, then 7mer-m8 and 7mer-A1

Predicted targets whose best site is 7mer-a1 (80):
- CHSY1 (chondroitin sulfate synthase 1)
- POLR3H (RNA polymerase III subunit H)
- RBM48 (RNA binding motif protein 48)
- FIGN (fidgetin, microtubule severing factor)
- CTIF (cap binding complex dependent translation initiation factor)
- CASD1 (CAS1 domain sialic acid O acetyltransferase 1)
- SS18L1 (SS18L1 subunit of BAF chromatin remodeling complex)
- PDZD4 (PDZ domain containing 4)
- ARRDC3 (arrestin domain containing 3)
- ZNF652 (zinc finger protein 652)
- HSPD1 (heat shock protein family D (Hsp60) member 1)
- EIF1 (eukaryotic translation initiation factor 1)
- ZBTB20 (zinc finger and BTB domain containing 20)
- PAPOLA (poly(A) polymerase alpha)
- JCAD (junctional cadherin 5 associated)
- AP1S1 (adaptor related protein complex 1 subunit sigma 1)
- ISL1 (ISL LIM homeobox 1)
- RAB31 (RAB31, member RAS oncogene family)
- SH3BGRL2 (SH3 domain binding glutamate rich protein like 2)
- RYBP (RING1 and YY1 binding protein)
- RBMS1 (RNA binding motif single stranded interacting protein 1)
- PABIR1 (PP2A Aalpha (PPP2R1A) and B55A (PPP2R2A) interacting phosphatase regulator 1)
- CYB5B (cytochrome b5 type B)
- PKN2 (protein kinase N2)
- EGLN1 (egl-9 family hypoxia inducible factor 1)
- BICD1 (BICD cargo adaptor 1)
- IRS4 (insulin receptor substrate 4)
- NECTIN3 (nectin cell adhesion molecule 3)
- LPP (LIM domain containing preferred translocation partner in lipoma)
- MRPL48 (mitochondrial ribosomal protein L48)
- PIGV (phosphatidylinositol glycan anchor biosynthesis class V)
- CEBPA (CCAAT enhancer binding protein alpha)
- RNF144B (ring finger protein 144B)
- RDX (radixin)
- ARHGEF26 (Rho guanine nucleotide exchange factor 26)
- MAGIX (MAGI family member, X-linked)
- PSMB2 (proteasome 20S subunit beta 2)
- ZNF704 (zinc finger protein 704)
- KLF3 (KLF transcription factor 3)
- ENY2 (ENY2 transcription and export complex 2 subunit)
- TMEM168 (transmembrane protein 168)
- ELAPOR2 (endosome-lysosome associated apoptosis and autophagy regulator family member 2)
- UCK2 (uridine-cytidine kinase 2)
- CCNJ (cyclin J)
- AL590483.1
- ABLIM1 (actin binding LIM protein 1)
- DMD (dystrophin)
- ZFHX4 (zinc finger homeobox 4)
- POP4 (POP4 ribonuclease P/MRP subunit)
- ELAVL2 (ELAV like RNA binding protein 2)
- PCDH8 (protocadherin 8)
- ARID2 (AT-rich interaction domain 2)
- IFFO2 (intermediate filament family orphan 2)
- SLC17A8 (solute carrier family 17 member 8)
- STAM2 (signal transducing adaptor molecule 2)
- BOD1L2 (biorientation of chromosomes in cell division 1 like 2)
- MYO19 (myosin XIX)
- VPS26B (VPS26 retromer complex component B)
- GPRIN3 (GPRIN family member 3)
- FLOT1 (flotillin 1)
- YPEL2 (yippee like 2)
- QTMAN (queuosine-tRNA mannosyltransferase)
- FAM78A (family with sequence similarity 78 member A)
- IPO11 (importin 11)
- ZBTB34 (zinc finger and BTB domain containing 34)
- DGKH (diacylglycerol kinase eta)
- SLC39A9 (solute carrier family 39 member 9)
- PARPBP (PARP1 binding protein)
- GABRA3 (gamma-aminobutyric acid type A receptor subunit alpha3)
- LRP10 (LDL receptor related protein 10)
- PDPK1 (3-phosphoinositide dependent protein kinase 1)
- VAMP4 (vesicle associated membrane protein 4)
- ARHGEF2 (Rho/Rac guanine nucleotide exchange factor 2)
- PPL (periplakin)
- KCNC3 (potassium voltage-gated channel subfamily C member 3)
- GLB1L (galactosidase beta 1 like)
- GRIK3 (glutamate ionotropic receptor kainate type subunit 3)
- SAMD12 (sterile alpha motif domain containing 12)
- RBM23 (RNA binding motif protein 23)
- FXR1 (FMR1 autosomal homolog 1)

Predicted targets whose best site is 7mer-m8 (175):
ABCG8, ABL2, AFF1, AGRN, AK2, ALDH6A1, ALKBH1, ALX4, ANKFY1, AP000350.4, APP, ARHGEF15, ARRB1, ATL2, ATP11A, AXIN1, BAHD1, BAP1, BCL9L, BICRA, BMPR1A, C11orf87, CACNB2, CACYBP, CALCR,
CAMK2G, CBL, CBX5, CDC42SE1, CDIP1, CENPP, CEP85, CEP85L, CFAP263, CFAP73, CKAP4, CLCN3, CLOCK, CNNM1, CNTD1, COPS2, COQ7, CPSF2, CRACD, CSMD1, CSRNP3, CTNND2, DELE1, DGCR8, DICER1,
DPYSL5, EBF3, EML5, EMP1, EPC1, EVC, FAM135B, FAM53B, FMNL3, FRK, FRMPD4, GATAD2B, GCLM, GCNT4, GDAP1L1, GJA9, GJD2, GPR108, GPR137, GPRC5A, GRB10, HBEGF, HERPUD2, IDE, INSC,
IQSEC2, ITIH5, ITPA, KDELR2, KIF1C, KLF7, LBH, LITAF, LMAN2, LNCTSI, LSAMP, MAFG, MBOAT2, MFAP3, MGAT1, MIGA1, MINAR1, MLEC, MLXIP, MOCS1, MTF1, MTFR1, MYCBP, MYO5A, NCK2,
NCOA2, NR2C2, NUP153, OXSR1, PANK3, PAX5, PDE11A, PDE12, PHKG2, PIK3C2A, PLXNA2, PLXNA4, PPP2R2A, PPP3CA, PPP6C, PRSS8, PYURF, RABL3, RAP2B, RETREG1, RGS4, RHBDL3, RIMKLB, RNF144A, RPH3A,
RRP8, RSF1, RUBCN, SAMD10, SCN2A, SGMS1, SH3BP1, SIKE1, SLC24A3, SLC31A1, SLC45A4, SLC46A1, SMARCD1, SNN, SNX22, SPOUT1, SPRED1, SRGAP3, SRSF10, STAU2, SYDE1, SYT6, TACC1, TACC2, TAOK1,
TEX261, TIA1, TIFAB, TLN2, TM9SF3, TMEM132E-DT, TMEM260, TTBK2, UBASH3B, UBE2K, UBN1, VAPB, VAV3, VPS39, VPS53, VWA3A, WBP11, WDR37, YARS2, YWHAE, ZFP36L1, ZNF384, ZNF703, ZSCAN25, ZSWIM6

Predicted targets whose best site is 8mer (222):
ADCY6, AGO3, AHCYL1, AHSA2P, AK4, AMER1, AMOTL1, ANKRD52, AP2B1, APBB2, ARID1A, ATF6, ATF7IP, ATP8A1, BACH2, BMPER, C17orf78, C2orf15, CACNG4, CACUL1, CAMK2D, CCNC, CCNT1, CCS, CD28,
CDK1, CHD7, CHMP7, CIAPIN1, CLASP2, CLSTN2, COL5A1, CREG1, CRISPLD2, CRYBG3, CTH, CYSLTR2, DACH1, DCBLD2, DDTL, DGKI, DMAC2L, DPP8, DPY19L3, DUSP7, E2F2, EDC3, EDNRB, EGLN3, EHBP1,
EIF4E3, EIF5, EIF5A2, ELAVL1, EMC7, EPB41L5, ETV3, FBXL4, FCHSD2, FGF7, FITM2, FNDC5, FTO, FUBP1, FZD3, FZD4, GABBR1, GCH1, GNA13, GSG1L, GSTCD, GXYLT1, HACD3, HCN1, HELZ,
HEYL, HHIP, HIF1AN, HNRNPA0, HOMER1, IKZF1, IL34, IRGQ, JAZF1, JMJD8, KANK1, KCNN3, KCTD20, KCTD21, KDM5A, KHDRBS3, KLF13, KRT80, LATS2, LPXN, LRRC55, MAP1B, MAP3K1, MAP4K5, MBNL3,
MIXL1, MMP16, MMS19, NDRG3, NEDD4L, NEK9, NFAT5, NFIC, NHS, NR5A2, NUFIP2, NUMB, OAS2, OPRL1, OSBP2, PAX9, PC, PDE4D, PDPR, PDZD2, PEX5, PHF12, PHF21B, PLEKHA1, POU2F1,
PPP1R9A, PPP6R3, PRELP, PREPL, PRKAA2, PRKAR2A, PRKCE, PSMB11, PTGFRN, PTPRG, PXK, QKI, RAB19, RAB27A, RAB5B, RAB6B, RAB9B, RASA1, RBM12, RBM8A, RHOBTB1, RIMS3, RNF183, ROCK1, RREB1,
RSBN1, RTL9, SALL2, SATB2, SEMA6D, SEPHS1, SERTAD2, SF3B3, SFXN1, SH2D1A, SIM1, SINHCAF, SIRAL2, SLC15A4, SLC1A2, SLC25A16, SLC2A4, SLC30A6, SLC39A13, SLC43A2, SLC5A3, SLC6A6, SLC71A1, SMIM13, SNTB2,
SOX11, SPARC, SRC, SRCAP, SSH1, ST3GAL2, STARD13, STK40, STX12, STX1B, SUPT16H, SYDE2, TBXA2R, TENM4, TESK2, TFRC, TMED10, TMEM145, TMEM220, TMEM41A, TMEM43, TMPRSS11F, TMX4, TNS1, TPD52,
TTC31, TTC5, UACA, UBE2N, UCN2, USP49, VEZT, VGLL3, VTI1A, WDR12, WDR5, WNK1, WWC2, XKR6, YLPM1, ZC3H12C, ZDHHC18, ZDHHC20, ZDHHC21, ZFP30, ZKSCAN8, ZNF574
